Phenotype: delayed onset of protein phosphorylation during mitotic G2 phase
Species: Schizosaccharomyces pombe
Database: PomBase single-locus phenotype annotations
Description: A cellular process phenotype observed in the vegetative growth phase of the life cycle in which the phosphorylation of one or more specific proteins, or of specific protein sites, begins later than normal during G2 phase of the mitotic cell cycle.
Identifier: FYPO:0003737
Synonyms: delayed onset of protein phosphorylation during mitotic G2 phase during vegetative growth; delayed onset of protein phosphorylation during mitotic G2-phase; delayed onset of protein/peptide phosphorylation during mitotic G2 phase; delayed protein phosphorylation during mitotic G2 phase
Parent terms: is a delayed onset of protein phosphorylation during vegetative growth

Genes whose perturbation gives this phenotype (1):
- fin1 (NIMA-like serine/threonine protein kinase Fin1): fin1delta (deletion, Western blot assay) PMID:9490640
